# HSFX2 (heat shock transcription factor family, X-linked 2)

Organism: Homo sapiens
Source: ChEA3 tissue library, upper GI
Content: genes co-expressed with the factor in samples of this tissue

Co-expressed genes (300):
MTND5P29, MTCYBP19, RP11-473O4.1, CYP7A1, ELOA3BP, AP000797.2, RPL21P126, UBBP5, RPL12P26, RP4-740C4.5, RP11-240E2.2, CFL1P5, TRIM22, RIT2, RP11-844G16.1, RPS12P28, SMCO3, TBC1D3P2, RPSAP46, RPL6P29, EEF1A1P24, CTD-2224J9.4, BMPER, EEF1B2P2, AC073657.1,
FOXD4L5, FBXO38, RP1-40G4P.1, AIMP1P1, TSNAX-DISC1, DMRTC2, BTK, TMEM229A, TMCC3, DLX3, AP002381.2, RPL7P32, PFKFB4, ZNF711, YJEFN3, JHY, AL135791.1, AC006960.5, PXDNL, HEYL, RGPD2, LZTFL1, RP11-386M24.1, C10orf143, MYCT1,
ADCY2, KRT18P4, RP11-355O1.7, SIRPA, NMUR2, COL25A1, MED7, LRMDA, CLEC3B, C19orf38, FAM90A2P, CLEC1A, RFPL3S, STK16, MST1, RPL21P104, IL31RA, PNMA6A, KANSL3, MARCHF9, NSRP1P1, ZNF777, DXO, SMARCD3, DCAF12L2,
SHLD1, RP11-483K5.2, PDZRN4, ZFYVE9P1, LRRC24, RP11-226L15.1, SNX25, RPL37AP8, RP11-188I24.1, RAB7B, HDDC2, CLDN22, NPAP1P2, CCL26, WASF4P, SCFD2, C18orf54, RP4-756H11.5, SP4, CPT1C, TEX11, MBTPS2, AQR, MOB3B, RPS4XP8,
RPF2, PRXL2B, SERTAD1, TNS2, RPL21P110, PLEKHH2, RP11-389O22.4, MICA, RPS10P5, CCDC30, CUL7, PCYOX1L, NPM1P39, AC073610.5, RSBN1, ZNF200, ZSWIM7, CTXND1, KRTDAP, PDE10A, SLC26A6, TRAF1, SLC16A14, RP11-345J13.1, MTND6P3,
GTF2A1, AC079248.1, RP11-734E19.1, RPL3P9, RPL7P6, RP11-140L24.3, TSSC4, SLC35F6, SPATA13, ZSCAN25, SLX9, USP3, TAF12, CLC, FTLP18, AC000111.4, LAMA1, OR4C10P, LRP1B, COQ10B, RP11-366M4.14, RP11-848P1.7, GTF3AP2, TLL2, RBPJL,
OR5B15P, BSPH1, AC090286.2, PRG2, AGRP, ARHGAP42P5, COLGALT2, TM6SF2, PIGQ, OR6S1, RP11-345I18.6, PIP4P1, LHB, AC016561.1, ARL5AP3, PTP4A1P2, RP11-397E7.4, PIGM, RCC2P8, RPE, LCE1E, RPL35AP26, CELA1, RP11-686D22.10, XXBAC-BPG13B8.11,
RP11-18B3.3, OR5BH1P, PCDHB17P, RPL12P29, RP11-745K9.2, BTG4, HNRNPA1P19, MRPS18BP1, PTF1A, CENPL, RP11-281O15.7, NHP2P2, RP11-746M1.2, RP11-63K6.1, RPRML, LINC02693, RPL15P1, DNAH10OS, NUP160, AC011753.6, XKRYP3, XKRYP6, RPS10P16, PRSS57, MARK2P13,
RP11-534I8.1, TMEM87A, CALHM1, LMNTD1, SDR42E2, TRAT1, VTA1P2, KLF10, ZNF852, RP11-133L14.2, PLEKHH3, MFAP1P1, CCDC97, TARDBPP2, SLC25A24P2, CCT5P1, GZMK, AC091493.1, CHAMP1, RPL26P9, RP11-378I6.2, RP11-758G22.2, AC012314.19, CASKIN1, MTND2P40,
FAM168A, CACNG1, GSTM2, NCOA1, AC008592.3, PIP4P2, ZW10, TBC1D3P4, ELL2P1, PDRG1, LRRC14B, SGSM3, USP24, VEZF1, TRAV30, RP11-109N23.6, NR2F6, PCYT1A, DMAC1P1, MTND5P25, CRELD2, XXBAC-BPG637J10.3, RP11-383G6.4, RP11-419M24.5, AARSD1,
PRAC1, RP5-934G17.6, NRTN, RP11-208C17.4, RP11-386G11.11, ROR2, GDF5-AS1, KRT223P, RP11-366M4.1, CIB2, RPL23AP37, RPS2P48, RP11-410C4.1, ADAMTS7, KRT8P50, RPL7P33, CYP21A2, RPL3P2, FAM114A1, TRABD, DUSP10, CFAP418, COG3, ZNF800, FAM221B,
ZNF420, RP1-228P16.1, RP11-184I16.3, ZP3, ERMN, FRG2C, COPZ2, RPL7, ZCCHC24, PITPNM2, PTDSS2, CTD-2086L14.1, NCAPD2P1, CTD-2114J12.1, TPTE2P6, AC244489.1, AC141586.5, STARD9, SLC41A3, ZNF14, NPIPA8, RP11-411B10.8, TOMM22, FOLH1, C17orf78
